glucosidase II complex
Schizosaccharomyces pombe, Gene Ontology annotations

A heterodimeric complex that catalyzes the trimming of glucose residues from N-linked core glycans on newly synthesized glycoproteins.

Identifier: GO:0017177
Parent terms: is a endoplasmic reticulum protein-containing complex; is a glucosidase complex
Aspect: cellular component
Evidence codes: IBA biological aspect of ancestor

Genes annotated directly (2):
- gbs1 (glucosidase II beta subunit Gbs1): part of, IBA
- gls2 (glucan 1,3-alpha-glucosidase Gls2): part of, IBA
